Relations of Homo sapiens SYNPO in MSigDB transcription factor motif sets, through Pathway Commons

SYNPO has its expression controlled by BACH2; E2F1; ESRRA; FOXF2; GATA1; JUN; MYB; NFE2; NFE2L2; SMAD3; STAT5A; STAT5B.